Organism: Homo sapiens
Source: Harmonizome dataset WikiPathways Pathways 2024
Set type: pathway
Association: protein-pathway associations from curated pathways
Measurement: association by literature curation

Genes (47):
CREM, CTH, DIO1, DIO2, DIO3, EEFSEC, FABP1, FOS, GPX1, GPX2, GPX3, GPX4, GPX6, JUN, MSRB1, NFE2L2, NFKB1, POU2F1, PSTK, RELA, RPL30, SARS1, SARS2, SCLY, SECISBP2,
SELENBP1, SELENOF, SELENOH, SELENOI, SELENOK, SELENOM, SELENON, SELENOO, SELENOP, SELENOS, SELENOT, SELENOV, SELENOW, SEPHS1, SEPHS2, SEPSECS, SP1, SP3, TRNAU1AP, TXNRD1, TXNRD2, TXNRD3

Gene list: Selenium metabolism and selenoproteins
Link: https://www.wikipathways.org/pathways/WP28.html
